Gene list: Colorectal Neoplasms
Species: Homo sapiens
Database: Harmonizome dataset CTD Gene-Disease Associations
Description: uncontrolled cell growth (neoplasia) occurring in the colon, rectum or vermiform appendix. (Experimental Factor Ontology, EFO_0004142)
Link: http://ctdbase.org/detail.go?type=disease&acc=MESH:D015179
Set type: disease
Association: gene-disease associations by manual literature curation
Measurement: association by literature curation

Genes (880):
SMAD7, TLR2, AXIN2, KDR, EYA4, PRKCE, PRKCB, HAPLN1, TP53, ZNF569, DCLK1, CYP2A6, ZMIZ1, MIR106B, SPARC, SYNE1, ARNT, SH3TC1, POLE, GGH, SELENOP, TLR4, CD109, RNF182, SELENBP1,
ICAM5, NXN, TNF, CD226, PRKD1, GATA4, GATA5, ERCC2, PIK3CA, CRCS8, ABCA9, CRCS9, LAMA1, CRCS2, CRCS5, TP53TG1, UNG, PTGS2, SMAD4, BMP4, FBN2, FPGS, CCND1, NR4A2, ABCC1,
ABCA6, ABCA4, FEN1, KRAS, HOXD1, ABCA5, CTBP1, ABCA3, ABCA1, ABCA8, CHD5, ACKR3, CABYR, PPM1E, ALDH2, CHEK2, TRPM7, GALNT12, ABCD3, ABCD2, ABCD4, ZNF292, MTRR, AURKA, GUCY1A2,
MMP1, BOLL, ABCA10, POLD3, ABCA12, ABCA13, POLD1, FADS1, MIR93, FADS2, PDGFRL, JPH3, CPAMD8, MMP2, ZKSCAN3, TK1, STARD8, MSH2, ESR2, ABCG2, ABCG1, TCN2, AMACR, GNB4, FLNC,
PROM1, CSF2, IGFBP3, APC, EFEMP1, MIR130B, AKR1B10, ABCB10, CFTR, LRRC3B, FLCN, GPNMB, PYCARD, EIF3H, GREM1, SLC19A1, ABCB11, CRCS11, BRAF, NTNG1, TXNRD1, GRIN2A, TNFSF13, DPYD, RNF43,
NME1, DCC, NME2, GSTM1, CALR, GSTM3, NRAS, CABLES1, WIF1, COL7A1, TCF7L2, TFPI2, FAT1, TNFSF10, CTNNB1, TP63, NRCAM, TYMP, TYMS, ABCC13, EP300, GRID1, ADH1B, MLH1, MLH3,
DHFR, SERPINB5, BCL2, PLA2G2A, CYP1A2, ABCC5, EXO1, XAF1, ABCC4, SCG5, EGFR, CDH1, CDH5, ABCE1, CDH7, ABCC8, CRCS6, ABCC6, GPX4, CASP8, TCERG1L, AKT1, SOX17, IFNA1, IFNA2,
ATP7B, CRCS7, UMPS, ODC1, ABCC3, ABCC2, PPARG, CD9, TGFBR1, FOXL2, GUCY2C, PTPRD, MIR26B, CYP1B1, MTHFR, PTPRJ, TFRC, POSTN, NAMPT, SFRP5, ZNF432, RHPN2, NQO1, MKI67, EVL,
BUB1B, SFRP2, SFRP1, SFRP4, FGFR3, CXCL8, PPP1R14A, LY96, RET, SLC22A15, FBLN2, SOD2, RRM2, EPHA1, TGFB1, NEURL1, IGF2, IL6ST, APC2, BIRC5, ABCB4, VTI1A, ABCB5, LGR6, ABCB6,
NT5C, ABCB1, STRAP, MYC, CDKN1B, CDKN1A, PCNA, BAK1, PARP1, JUN, CDK2, IL6, CASP3, RELA, CCNB1, BAX, RB1, IL2, BCL2L1, IFNG, CASP6, DDIT3, STAT3, IL1B, CDK1,
FOS, GADD45A, NFKBIA, H2AX, GSK3B, CASP9, BIRC3, HRAS, VEGFA, MMP9, FAS, VCAM1, MAPK1, CCNA2, MDM2, MAPK3, CDKN2A, THBS1, F3, ERBB2, BIRC2, CENPF, CCNE1, FASLG, CD44,
ERCC1, EGF, XIAP, BRCA1, SAT1, HIF1A, GDF15, MGMT, CFLAR, PTGS1, ANXA1, CCL2, TNFRSF10B, MAPK8, FHL1, EGR1, CDK4, ATF3, COL1A1, TOP2A, APAF1, NFKB1, TERT, AXL, NFE2L2,
PECAM1, IL1A, ICAM1, XBP1, BID, CHEK1, SP1, MCL1, PRC1, PMAIP1, CD14, SERPINB2, IL10, MMP3, GSTP1, MAPK14, INSIG1, CCN2, HMOX1, ERBB3, TP73, COL6A3, CAT, IKBKB, UBE2C,
RAD51, TIMP3, VIM, APP, E2F1, BBC3, ANXA2, GCLC, NUSAP1, ID2, NEK2, CDKN2C, PKP2, HSPA5, IGF1R, SLC29A1, CCNB2, FASN, HMMR, EDNRB, DIABLO, CASP7, PLAU, ATR, NOS2,
STAT1, CLU, CEBPA, CDC25C, RAF1, S100A8, ITGB1, HPGD, CEBPB, RAD23B, HMGB1, SRC, TAGLN, FN1, TIMP1, DNMT1, KIF15, AKAP12, TXNIP, PTGES, IGF1, UGT1A1, SLC3A2, GLS, PPP1R15A,
PRKCD, KIF23, IL1RN, CDKN3, TNC, PLAT, PPARD, TUBB, GPX1, SOX4, NR3C1, MAPK9, ALB, FGF2, FANCG, CYP1A1, OGG1, ASS1, TFAP2A, MAGEA6, AKR1B1, CCND2, S100P, XRCC1, STC2,
GPX2, DBF4, ATF4, MCM6, RFC3, SPP1, CAV1, PTPN13, MPO, DKK1, SCD, S100A11, GADD45B, SLC2A1, DAPK1, AKR1C3, MCM4, BUB1, TTK, MAP2K6, TP53INP1, CXCL10, FDFT1, DUSP4, ACTA2,
RRM2B, TPD52L1, APOBEC3C, KLF6, S100A9, RBMS1, KIF20A, NRIP1, GSTA4, IL4, CCNG2, XRCC3, RPS6, AREG, CCL20, MAD2L1, GCLM, CXCL1, LEP, VWF, TFF1, BECN1, HMGB2, KLF4, BTG1,
GOLGA8A, CXCL2, G0S2, FOXO1, TRAF1, SOD1, DKK3, H4C3, LDLR, TNFRSF1B, CDC6, IL17RB, NFE2L1, CDC20, CYCS, PTK2, ATM, GSTT1, FYN, MMP7, IL32, MT1X, PPARA, NR1I2, DDIT4,
TIMP2, MFGE8, CCNG1, SERPINE1, SKP2, DHRS2, BCL2L11, PTTG1, SQSTM1, F2R, ITGB2, SRI, CCN1, CYP3A4, RGS1, KRT8, PTEN, BAD, MAP3K8, AGR2, VDAC1, ARL6IP5, CCL3, GPX3, PRL,
F2, TP53I3, GADD45G, CREBBP, NR4A1, KIF4A, CCN4, ZEB1, RAMP1, CDK6, RACGAP1, CXCL5, ANXA3, PLK1, IFI6, CDC25B, ASPM, MTOR, OLFML3, CALD1, KPNA2, TRIM24, MACF1, S100A4, DUSP1,
LTA, SFN, PLSCR1, MELK, RGS2, PDE4B, SESN1, LIF, HES1, PKM, MYB, NEDD9, RBBP4, ATF2, EREG, NAT1, CLDN3, FBXO32, CYLD, RAD54L, LMNB1, POLA1, POR, MSMO1, NRP1,
NOS3, RPA1, HSPA8, TGFA, BNIP3L, HERPUD1, KRT5, PLAGL1, DFFA, DUSP6, FTH1, CCL5, SMOX, MAP1LC3B, KEAP1, VEGFC, COL1A2, ADD3, SLC22A7, SEMA3C, DNMT3B, MBP, G6PD, MBNL3, HSPA2,
MAP2K4, NRG1, EDN1, APOE, ITGAM, STK17B, CASP4, CASP1, ITGA2, SLC22A8, KLK3, COL4A1, TSPAN5, THBD, RUNX3, CTH, PML, FANCI, PMP22, NCF2, IL1R1, KLHL9, FAM171A1, ERBB4, PRDX2,
UCHL1, VDR, MCM10, LIG1, STK17A, MT1A, MAP3K5, DCN, SLC7A5, QSOX1, ESR1, CENPA, MT2A, NCF1, DDB2, CDCA3, FHL2, SGK1, CRYAB, ITGAV, TRIM2, SRGN, RBPMS, MRE11, NIBAN1,
VLDLR, HBEGF, VCL, RASSF1, CEBPD, NBN, SHMT1, TNFRSF1A, UROD, MATN2, NDUFS8, UGT1A3, BLM, BNIP3, WSB1, TAP1, CD40LG, BTG2, PLK2, LDHA, HSPB1, RPA3, UGT1A10, PIR, ISG15,
AOX1, MAP2K1, NGF, TMSB4X, TNFRSF11B, SNAI1, MYCN, FGF7, EXOC4, ASPH, IFITM1, PBK, CCNF, MSH6, CDC42BPA, CHUK, EPCAM, ELF3, TRAF2, HMGN2, GAPDH, MCM2, PRDX6, DES, SLC7A11,
FNDC3B, COX6A1, FXYD3, SRPX, EIF2AK3, CYP19A1, IL27RA, TMEM47, TFF3, AHCY, CKAP2, TMEM97, UHRF1, IER3, GJA1, CP, PRKCI, SNAI2, MYH10, PRIM1, FBXO5, SRXN1, AURKB, DSE, TGIF2,
AKT2, CCND3, MCAM, WWTR1, IL4R, SLC2A3, EPHX1, IGFBP4, ALDOC, FLT1, CPE, LPAR1, OSMR, NCAPG, NDC80, MALAT1, RSAD2, EFNB2, CDC25A, CLGN, PTPRG, BSCL2, CSE1L, RNF34, RNF213,
COL3A1, AHRR, RSRP1, SLC22A6, IL1R2, DUSP10, IL23A, BUB3, CLDN1, TACC3, FANCA, NBL1, DFFB, ALDH1A1, SOCS3, EEF1A1, P4HB, HSPD1, IRF1, TFPI, H1-2, CCL4, FZD1, HDAC4, IGFBP5,
ARF1, ALDH1A3, TPM4, MMP13, BDNF, GPSM2, BRCA2, ALDH3A1, LIFR, XRCC5, ATP7A, XPA, CXCR4, SMYD3, SPATA20, ATP1B1, ENO1, LGALS3, E2F3, DSC2, POLE2, MXI1, PF4, PTGER3, ITGA3,
CREB1, BIK, CTSB, HGF, SOX18, TPP1, GLIPR1, NUDT18, TGFBR2, REL, ANPEP, ITGB4, GSR, CDA, IFI30, SLC25A1, PKD2, AHCYL1, BORA, ATP5ME, MR1, ACTB, KIF14, WNT5A, TNFAIP3,
TNFSF11, SORBS1, FLNB, KAT2B, ENC1, STMN1, SCARB1, CD58, LTBP2, SDC1, RORA, PTX3, EMP3, EPO, SMAD3, MTHFD2, SLC31A1, MCM7, CD80, SPON1, PPM1D, H2AC6, STK38, WFDC2, SPTBN1,
LCAT, IL18, ID3, ZNF552, PLIN2, TSC22D3, CYBB, ZBTB20, SLCO2A1, GALNT3, DUSP3, JAK2, ALDOA, FBN1, AIFM1, ACACA, TPT1, EPOR, OCLN, EIF4A1, BAMBI, CXCL12, UGT1A8, FNBP1L, IVNS1ABP,
MAP2K2, RAB31, ATP8B1, AR, TCF4, CHAC1, CST3, HPRT1, LMNA, TIA1, CD24, SMC2, BIRC7, TNFAIP8, XRCC4, FUCA1, INKA2, SYNGR1, SULT2B1, EFNA1, ANGPTL4, SLC40A1, IRS1, SPATA18, RELB,
IL12B, IGFBP7, MDK, ANKRD1, HSPE1
